Hedgehog 'on' state
Rattus norvegicus, Reactome, Enrichment Map gene sets

Identifier: R-RNO-5632684.1
Note: members projected from human orthologs

Genes (64):
- Psmd1 (proteasome 26S subunit, non-ATPase 1)
- Dzip1 (DAZ interacting zinc finger protein 1)
- Evc2 (EvC ciliary complex subunit 2)
- Psmc5 (proteasome 26S subunit, ATPase 5)
- Adrm1 (ADRM1 26S proteasome ubiquitin receptor)
- Psmc1 (proteasome 26S subunit, ATPase 1)
- Smo (smoothened, frizzled class receptor)
- Psmb3 (proteasome 20S subunit beta 3)
- Ubbl1 (ubiquitin B like 1)
- Numb (NUMB, endocytic adaptor protein)
- Psma2 (proteasome 20S subunit alpha 2)
- Ubb (ubiquitin B)
- Smurf2 (SMAD specific E3 ubiquitin protein ligase 2)
- Psmb6l1 (proteasome 20S subunit beta 6 like 1)
- Psmb4 (proteasome 20S subunit beta 4)
- Spop (speckle type BTB/POZ protein)
- Itch (itchy E3 ubiquitin protein ligase)
- Rbx1 (ring-box 1)
- Psmd7 (proteasome 26S subunit, non-ATPase 7)
- Ptch1 (patched 1)
- Shh (sonic hedgehog signaling molecule)
- Psmc3 (proteasome 26S subunit, ATPase 3)
- Psmc6 (proteasome 26S subunit, ATPase 6)
- Ubc (ubiquitin C)
- Psmd12 (proteasome 26S subunit, non-ATPase 12)
- Gpr161 (G protein-coupled receptor 161)
- Psmd13 (proteasome 26S subunit, non-ATPase 13)
- Psma4 (proteasome 20S subunit alpha 4)
- Sufu (SUFU negative regulator of hedgehog signaling)
- Gli2 (GLI family zinc finger 2)
- Grk2 (G protein-coupled receptor kinase 2)
- Ihh (Indian hedgehog signaling molecule)
- Psmd3 (proteasome 26S subunit, non-ATPase 3)
- Kif7 (kinesin family member 7)
- Cdon (cell adhesion associated, oncogene regulated)
- Hhip (Hedgehog-interacting protein)
- Ulk3 (unc-51 like kinase 3)
- Cul3 (cullin 3)
- Psmc4 (proteasome 26S subunit, ATPase 4)
- Psma7 (proteasome 20S subunit alpha 7)
- Psmb7 (proteasome 20S subunit beta 7)
- Psmb5 (proteasome 20S subunit beta 5)
- Csnk1a1 (casein kinase 1, alpha 1)
- Spopl (speckle type BTB/POZ protein like)
- Psmd11 (proteasome 26S subunit, non-ATPase 11)
- Psmd6 (proteasome 26S subunit, non-ATPase 6)
- Gli3 (GLI family zinc finger 3)
- Smurf1 (SMAD specific E3 ubiquitin protein ligase 1)
- Dhh (desert hedgehog signaling molecule)
- Psmb1 (proteasome 20S subunit beta 1)
- Psma3 (proteasome 20S subunit alpha 3)
- Evc (EvC ciliary complex subunit 1)
- Cdc73 (cell division cycle 73)
- Psmb6 (proteasome 20S subunit beta 6)
- Psmd8 (proteasome 26S subunit, non-ATPase 8)
- Psmc2 (proteasome 26S subunit, ATPase 2)
- Psmd2 (proteasome 26S subunit ubiquitin receptor, non-ATPase 2)
- Psma5 (proteasome 20S subunit alpha 5)
- Psmb2 (proteasome 20S subunit beta 2)
- Psmd14 (proteasome 26S subunit, non-ATPase 14)
- Psma1 (proteasome 20S subunit alpha 1)
- Gli1 (GLI family zinc finger 1)
- Rps27a (ribosomal protein S27a)
- Psma6 (proteasome 20S subunit alpha 6)
